# xanthine catabolic process

Organism: Rattus norvegicus
Source: Gene Ontology annotations
Aspect: biological process
Evidence codes: IBA biological aspect of ancestor; IDA direct assay; IEA electronic annotation; ISO sequence orthology; ISS sequence or structural similarity

The chemical reactions and pathways resulting in the breakdown of xanthine, 2,6-dihydroxypurine, a purine formed in the metabolic breakdown of guanine but not present in nucleic acids.

Genes annotated directly (3):
- Urah (urate (5-hydroxyiso-) hydrolase): involved in, IEA
- Urad (ureidoimidazoline (2-oxo-4-hydroxy-4-carboxy-5-) decarboxylase): involved in, ISO
- Xdh (xanthine dehydrogenase): acts upstream of or within, IDA PMID:3443108 | involved in, IDA PMID:15878860; IDA (part of AMP catabolic process) PMID:1619276; IDA (part of AMP catabolic process) PMID:3443108; IDA PMID:3443108; 4 more

Identifier: GO:0009115
Synonyms: xanthine breakdown; xanthine catabolism; xanthine degradation
Parent terms: is a purine nucleobase catabolic process; is a xanthine metabolic process
